Organism: Homo sapiens
Source: Enrichr library Virus-Host PPI P-HIPSTer 2020
Set type: human proteins that interact, or are predicted to interact, with a virus or viral protein
Resource: http://phipster.org/

Genes (19):
YWHAE, ATM, SFN, CTNNB1, YWHAB, BRCA1, YWHAG, STAT3, YWHAH, HSPA4, RRM2, APP, GRB2, STAT1, YWHAZ, RRM2B, SRC, YWHAQ, FTH1

Set: Cercopithecine alphaherpesvirus 2 ribonucleotide reductase subunit 2 (gene: UL40)
